Organism: Mus musculus
Source: Enrichr library MGI Mammalian Phenotype Level 4 2024
Set type: genes associated with a phenotype
Resource: http://www.informatics.jax.org/

Genes (11):
Acan Cacna1d Calca Clrn1 Esr2 Gabrb3 Kcnma1 Psap Ntrk3 Slitrk6 Wbp2

Gene set: Abnormal Cochlear IHC Afferent Innervation Pattern MP:0004746
